Set: GOBP_PYRIMIDINE_RIBONUCLEOSIDE_TRIPHOSPHATE_METABOLIC_PROCESS
Species: Homo sapiens
Database: MSigDB 2026.2.Hs, GO biological process
Description: pyrimidine ribonucleoside triphosphate metabolic process
Exact source: GO:0009208

Members (19):
- DHODH (dihydroorotate dehydrogenase (quinone))
- ENTPD7 (ectonucleoside triphosphate diphosphohydrolase 7)
- UCKL1 (uridine-cytidine kinase 1 like 1)
- NME1 (NME/NM23 nucleoside diphosphate kinase 1)
- CAD (carbamoyl-phosphate synthetase 2, aspartate transcarbamylase, and dihydroorotase)
- NME7 (NME/NM23 family member 7)
- ENTPD4 (ectonucleoside triphosphate diphosphohydrolase 4)
- UMPS (uridine monophosphate synthetase)
- NME4 (NME/NM23 nucleoside diphosphate kinase 4)
- NME3 (NME/NM23 nucleoside diphosphate kinase 3)
- UCK2 (uridine-cytidine kinase 2)
- NME6 (NME/NM23 nucleoside diphosphate kinase 6)
- NME5 (NME/NM23 family member 5)
- NME2 (NME/NM23 nucleoside diphosphate kinase 2)
- CTPS2 (CTP synthase 2)
- UCK1 (uridine-cytidine kinase 1)
- AK3 (adenylate kinase 3)
- CTPS1 (CTP synthase 1)
- NME9 (NME/NM23 family member 9)
